Posterolateral visual area, layer 5
Mus musculus, Enrichr library Allen Brain Atlas

Set type: genes expressed above or below the brain average in a brain structure
Resource: http://www.brain-map.org/

Up-regulated or higher (301):
Tfpt, Mast3, Ptcra, Ddx42, Xkr7, Ssh2, Cux2, C17ORF59, Lima1, Ikzf2, Jsrp1, Stub1, Myo9b, Lamc1, Kdm1a, Glb1l2, Rsph6a, Men1, Rbm26, Pard6b, Csf3r, Scn11a, Grm3, Zbtb7a, Tmem11,
Klf5, Egr2, Arx, Tkfc, A2ml1, Rmnd5a, Fam110d, Hs6st3, Hddc3, Crx, Lemd2, Aurka, Rxfp1, Larp1, Yme1l1, Scn1b, Ppm1l, Fbrs, Chek1, Apbb3, Ppp4r3b, Hdhd5, Abcb6, Gmip, Fos,
Ccdc86, Setd4, Dlg1, Uncx, Dact2, Wwc2, C10ORF71, Fuca2, Ang, Nras, Cdk19, Zc3h14, Fhip1b, Nudt18, Apbb1, Zfp560, Brsk1, Prg2, Pabpn1l, Casp7, Prag1, Memo1, Ddx19a, Uvrag, Mertk,
Esrp1, Unc13a, Katnal2, Tbx4, Pcdh10, Adam17, Gadl1, Taf9, Rprd2, Whrn, Cnpy4, Arfip2, Tanc2, Tent2, Rab11fip4, Rtf1, Ess2, C12ORF57, Itga4, Dusp9, MORC2, Atp6v1e2, Mcm7, Atp1a1, Nudcd3,
Rgs18, Alg6, Osbpl10, Per2, Aven, Dtwd1, Dusp23, 6430548M08Rik, Tjap1, Ddx27, Eif2b4, Adck1, Trpc4ap, Ssr4, Safb, Pdlim1, Hmgcr, Spag5, Cdrt4, Kif18b, Polr2c, Trim63, Zbtb33, Rcan1, Clec4f,
Rdh10, Xab2, Acbd6, ZNF648, Map3k11, Nos3, Prpf38a, Plaur, Cand2, Sfxn3, Lcn12, Cdh12, Artn, Baiap2l2, Zfp598, Adamts9, Parp14, Cntn3, Nr4a1, Ruvbl2, Ushbp1, Tut1, Met, Cst6, Fadd,
Slc30a7, Ift27, Ift172, Efhd2, Klk7, Ryk, Yy1, Hrh1, Cytl1, Vps72, Arhgef12, Npy1r, Fam3c, Dbt, Dnase2b, Rgs3, Tnnt3, Crygc, Timm8b, Ptn, Naa20, KIAA1244, Usp10, Arhgap32, Irx6,
Nkain1, Slc35b3, Arf4, Ca5a, Pou5f1, Dennd5b, Dnlz, Gng12, Snrnp35, C17ORF49, Tmod4, Rcsd1, Drp2, Zfp428, Cldn9, Rgl3, Il36a, Llgl2, Satb1, Or52i2, Acsf3, Ccn1, Myl4, Arfgap3, Zfp281,
Slc25a43, Sh3bp1, Tmem86a, Eif2ak4, Ykt6, Wdsub1, Rorb, Grpr, Sowahb, Socs3, Osbpl11, Frmd6, Mib2, Ncr1, Samd7, Faf2, Slc1a5, Tmem9, Adrb1, Wdr33, Gnl2, Pak5, Lrrc25, Ing2, Fgf1,
Sytl2, Prr3, Afap1l1, Ferd3l, Per1, Thbs4, Phf1, Bnip3l, Ddx50, Fgf9, Sbds, Cdkn1a, Chsy3, Saa1, ZNF790, Ppp1r10, Ammecr1l, Ppid, Rbsn, Lrp11, Arnt, Tmem138, Zfp593, Chmp4c, Cd1d1,
Dnajc21, Gmpr2, Dusp6, Cd34, Rp9, Crybb1, Hic1, Trak2, Nectin3, Gsc2, Tnfrsf11a, Gosr1, Flt3l, Zfp655, Fbxo41, Akirin1, Eed, Sh3bp5l, Nr3c1, Cyb561d1, Rbm15b, Exosc2, Bhlhe40, Gpd2, Tnpo3,
Pitx2, Wnt9a, Kcnh5, Smpd1, Macrod2, Trpt1, Yju2, Lasp1, Rhbdf1, Chmp1a, Polr3h, Sec14l2, Irgq, Slc25a10, Smg7, Otol1, Rab4b, L3mbtl3, Nqo1, Abhd14b, Abl1, Pla2g5, Slc10a7, Dab2ip, Scnn1a,
Insm2

Down-regulated or lower (300):
Mycbpap, Sfxn2, KIAA0040, Bend3, Fgf17, Apool, Pde3a, Dnajb4, Plekha1, Hspb8, Fabp5, Zfhx3, Pla2g4c, Armc7, Cyp2e1, Sav1, Ctns, Tcea3, Il4i1, Miox, Fbxl13, Top3a, Fbxo5, Axin1, Chrna3,
SIGLEC8, Gstcd, Tmem67, Lrat, Dynlt2b, Or52l1, Tmem186, Slc33a2, Cd5l, C14ORF37, Ppp4c, Polr2b, Copb2, Reep4, Lrrc49, Samhd1, Mark4, Tnfsf14, Erlin2, Adat1, Hcrtr1, Sema7a, Sgce, Pik3r4, Riok2,
Grm6, Eno4, Bet1, Hsd17b2, Mgam, Pknox1, Chst3, Megf11, Zfp263, Prpsap2, Prdm14, Pdp2, Glyat, Cdkn3, Cmtm8, Eaf2, Nrip2, Atp2c1, Fzd8, Paqr6, CXORF23, Rbbp6, Vav1, Decr1, Spata22,
Chaf1a, Ly6g6d, Rassf9, Clca2, Fbp1, Vps50, Pcyt1a, Nfil3, Sdc4, TAS2R60, Abcg2, Clptm1l, Rbm4, Neil1, Pnp, Dpt, Tmf1, ZNF205, Adamdec1, Ovca2, Trpm5, Srprb, Tmem53, Tstd2, Golph3l,
Ldlr, Itih5, Il17rc, TAS2R7, Pdcd2l, Kctd9, Aarsd1, Aamp, Plscr5, Chd7, Cblif, Mmp7, Cftr, Vgll1, Ccdc127, AIM1, Eppin, Plpp4, Tifa, Spopl, Ddx60, Omp, Styxl1, Ufc1, Ttll12,
Pi15, Slc25a34, Rec8, Ralgps2, Txnrd3, Trip11, Zbtb49, Zfp30, SERPINB1, Cyp1b1, Nodal, Frrs1, Gsdma, Zfp182, Pofut2, Zfand2a, Pdgfrl, Akap8, Exosc3, Hook3, Rbm27, Rab13, Napepld, Glo1, Ift52,
Trim42, Vasp, Nlrp12, Txlng, Angptl4, NAT6, Trnt1, Efhd1, Aimp2, Pcbd1, S1pr2, Lair1, Gpn3, C15ORF26, Slc22a12, Aldh16a1, Morn3, Krt5, C16ORF52, Ufsp1, Cst8, FAM90A1, Higd1a, Mpnd, Lpo,
Psmg2, Mob3b, Gpr22, Tasp1, Pah, Epm2aip1, Kyat1, Gli2, Gch1, Haus1, Ctxn2, Gk5, Tmem106c, Ebf3, Eras, Gstm4, Shroom1, Lrig1, Ube2v2, Hck, Pi4k2b, Trp53rkb, Guca1a, Ostc, Atp2c2,
Zfand5, Angel2, Nanp, Mepce, Serpinf1, Abhd4, Anxa9, Fgfr1, Ppy, Tnfsf13b, Dck, Smtn, Mettl21a, Cmklr2, Chpt1, Ptbp2, Gpc5, Cmtm5, Pym1, Cdkal1, Polr3e, Tubb1, Slc25a24, Mtss1, Actl7b,
C1galt1, Slc36a4, Tmcc3, Jkamp, Liph, Rlbp1, Calr3, Pabpc4, Iqcf5, Arrdc5, Prss33, Pde6h, Klhl24, Nos2, Col9a1, Bnip2, Bcs1l, Ier3ip1, Zbtb5, Or52h1, Rnpc3, Nbas, Det1, Ubl4a, C20ORF141,
Tcf7l1, Ppih, Sigirr, Serping1, LOC101929327, Enpp4, Nrg4, Clec10a, Dnhd1, Tchp, Dhfr, Mcm8, Bnc2, Nfatc2, Il27ra, Atm, Teddm1a, Enkur, Amy2b, REG1B, Ublcp1, Scpep1, Fig4, Hemgn, Pld5,
Trim68, CYP2C18, Nit2, Dna2, Get4, Slc26a5, Apof, Ebp, Isyna1, Eif6, Amdhd2, Tex261, Kif26b, Suv39h2, Nudcd2, Wdr55, Coq7, Dlec1, Get1, Nfatc1, Or1d2, Fbxo8, Hnf4g, Slc35a3, Sbno2
